Cell type: Notochord cells, Embryos
Species: Danio rerio
Database: singleCellBase
Papers: A single-cell transcriptome atlas for zebrafish development
Tissue: Embryos

Markers, PMID 31782996 (4):
- col2a1a (collagen, type II, alpha 1a)
- col9a2 (collagen type IX alpha 2 chain)
- matn4 (matrilin 4)
- tbxta (T-box transcription factor Ta)

Markers, PMID 31782996 (4):
col2a1a, col9a2, matn4, tbxta

Markers, PMID 31782996 (4):
- col2a1a (collagen, type II, alpha 1a)
- col9a2 (collagen type IX alpha 2 chain)
- matn4 (matrilin 4)
- tbxta (T-box transcription factor Ta)
